GO0031536 positive regulation of exit from mitosis
Mus musculus, miEAA, miRWalk GO mature

microRNAs (1):
mmu-miR-483-3p
